Vertical supranuclear gaze palsy
Homo sapiens, Human Phenotype Ontology gene annotations

A supranuclear gaze palsy is an inability to look in a vertical direction as a result of cerebral impairment. There is a loss of the voluntary aspect of eye movements, but, as the brainstem is still intact, all the reflex conjugate eye movements are normal.

Identifier: HP:0000511
Synonyms: Vertical gaze palsy; VSGP
Parent terms: is a Supranuclear gaze palsy
Child terms with annotated genes: Downgaze palsy (1); Upgaze palsy (16)

Genes with this phenotype in their diseases (18):
- ALDH4A1 (aldehyde dehydrogenase 4 family member A1): Hyperprolinemia type 2 (ORPHA:79101, occasional)
- ATP13A2 (ATPase cation transporting 13A2): Kufor-Rakeb syndrome (ORPHA:306674, occasional)
- CCDC88C (coiled-coil and HOOK domain protein 88C): Spinocerebellar ataxia type 40 (ORPHA:423275, frequent)
- DCTN1 (dynactin subunit 1): Perry syndrome (OMIM:168605)
- EIF2AK2 (eukaryotic translation initiation factor 2 alpha kinase 2): dystonia 33 (OMIM:619687, 1/12)
- MAPT (microtubule associated protein tau): Classic progressive supranuclear palsy syndrome (ORPHA:240071, frequent); Progressive supranuclear palsy-progressive non-fluent aphasia syndrome (ORPHA:240112, occasional); Progressive supranuclear palsy-predominant parkinsonism syndrome (ORPHA:240085, very frequent); 1 more
- MTFMT (mitochondrial methionyl-tRNA formyltransferase): nuclear type mitochondrial complex I deficiency 27 (OMIM:618248, 1/2)
- NAXE (NAD(P)HX epimerase): encephalopathy, progressive, early-onset, with brain edema and/or leukoencephalopathy, 1 (OMIM:617186, 1/6)
- NOP56 (NOP56 ribonucleoprotein): spinocerebellar ataxia type 36 (OMIM:614153, 7/39)
- NPC1 (NPC intracellular cholesterol transporter 1): Niemann-Pick disease, type C1 (OMIM:257220)
- NPC2 (NPC intracellular cholesterol transporter 2): Niemann-Pick disease, type C2 (OMIM:607625)
- PLA2G6 (phospholipase A2 group VI): autosomal recessive Parkinson disease 14 (OMIM:612953, 1/2)
- PLP1 (proteolipid protein 1): Pelizaeus-Merzbacher spectrum disorder (OMIM:312080, 1/1)
- POLR3A (RNA polymerase III subunit A): Tremor-ataxia-central hypomyelination syndrome (ORPHA:447896, frequent); leukodystrophy, hypomyelinating, 7, with or without oligodontia and/or hypogonadotropic hypogonadism (OMIM:607694, 6/19)
- POLR3B (RNA polymerase III subunit B): leukodystrophy, hypomyelinating, 7, with or without oligodontia and/or hypogonadotropic hypogonadism (OMIM:607694, 6/19)
- SLC9A6 (solute carrier family 9 member A6): X-linked female-restricted neurodegenerative disorder with Parkinsonism and cognitive impairment (OMIM:301142, 1/2)
- SPG7 (SPG7 matrix AAA peptidase subunit, paraplegin): hereditary spastic paraplegia 7 (OMIM:607259, 1/42)
- SQSTM1 (sequestosome 1): neurodegeneration with ataxia, dystonia, and gaze palsy, childhood-onset (OMIM:617145, 18/20)

Further genes annotated to more specific terms (15):
- AASS (aminoadipate-semialdehyde synthase)
- ACBD6 (acyl-CoA binding domain containing 6)
- AGTPBP1 (ATP/GTP binding carboxypeptidase 1)
- ATXN1 (ataxin 1)
- DLAT (dihydrolipoamide S-acetyltransferase)
- FTL (ferritin light chain)
- KCNC3 (potassium voltage-gated channel subfamily C member 3)
- MUSK (muscle associated receptor tyrosine kinase)
- NEK9 (NIMA related kinase 9)
- NKX6-2 (NK6 homeobox 2)
- PIGT (phosphatidylinositol glycan anchor biosynthesis class T)
- POLG (DNA polymerase gamma, catalytic subunit)
- RAB3A (RAB3A, member RAS oncogene family)
- TWNK (twinkle mtDNA helicase)
- VPS13A (vacuolar protein sorting 13 homolog A)
